microRNA set: ribonucleoprotein granule
Species: Homo sapiens
Database: miEAA, miRPathDB GO Cellular component mature

microRNAs (60):
hsa-let-7a-5p, hsa-let-7b-5p, hsa-let-7c-5p, hsa-let-7e-5p, hsa-miR-1180-3p, hsa-miR-124-3p, hsa-miR-125b-5p, hsa-miR-1296-5p, hsa-miR-149-5p, hsa-miR-152-3p, hsa-miR-16-5p, hsa-miR-182-5p, hsa-miR-186-5p, hsa-miR-187-5p, hsa-miR-19a-3p, hsa-miR-19b-3p, hsa-miR-203a-3p, hsa-miR-21-5p, hsa-miR-218-5p, hsa-miR-221-3p, hsa-miR-222-3p, hsa-miR-23a-3p, hsa-miR-27a-3p, hsa-miR-30a-5p, hsa-miR-30b-5p,
hsa-miR-30c-5p, hsa-miR-30d-5p, hsa-miR-30e-5p, hsa-miR-3175, hsa-miR-324-5p, hsa-miR-3668, hsa-miR-382-3p, hsa-miR-3973, hsa-miR-410-3p, hsa-miR-455-5p, hsa-miR-4723-5p, hsa-miR-4795-3p, hsa-miR-484, hsa-miR-548a-3p, hsa-miR-548ar-3p, hsa-miR-548az-3p, hsa-miR-548e-3p, hsa-miR-548e-5p, hsa-miR-548f-3p, hsa-miR-5584-5p, hsa-miR-5681a, hsa-miR-615-3p, hsa-miR-649, hsa-miR-652-3p, hsa-miR-6750-5p,
hsa-miR-6822-5p, hsa-miR-6870-5p, hsa-miR-7-2-3p, hsa-miR-7111-5p, hsa-miR-744-5p, hsa-miR-877-5p, hsa-miR-9-5p, hsa-miR-92a-3p, hsa-miR-93-3p, hsa-miR-99a-5p
